Disease: gastric ulcer
Species: Rattus norvegicus
Database: Alliance of Genome Resources disease annotations
Description: Ulceration of the GASTRIC MUCOSA due to contact with GASTRIC JUICE. It is often associated with HELICOBACTER PYLORI infection or consumption of nonsteroidal anti-inflammatory drugs (NSAIDS).
Identifier: DOID:10808
Synonyms: acute gastric ulcer with haemorrhage and perforation; acute gastric ulcer with hemorrhage and obstruction; acute gastric ulcer with hemorrhage and perforation; acute gastric ulcer with hemorrhage and perforation, with obstruction; acute gastric ulcer with hemorrhage and perforation, without mention of obstruction; acute gastric ulcer with hemorrhage AND with perforation but without obstruction
Parent terms: is a peptic ulcer disease
Evidence codes: IDA direct assay; IEA electronic annotation; IEP expression pattern; IMP mutant phenotype

Associated genes (39):
- Ada (adenosine deaminase): marker via orthology, IEA based on ADA (Hsa)
- Agt (angiotensinogen): implicated, IDA PMID:24231511
- Angpt1 (angiopoietin 1): marker, IEP PMID:12768384
- Angpt2 (angiopoietin 2): marker, IEP PMID:12768384
- Bad (BCL2-associated agonist of cell death): implicated, IDA PMID:24378970
- Bcl2 (BCL2, apoptosis regulator): implicated, IDA PMID:24378970
- Bcl2l1 (Bcl2-like 1): implicated, IDA PMID:24378970
- Casp3 (caspase 3): marker, IEP PMID:29339218
- Cat (catalase): marker, IEP PMID:17895592
- Cblif (cobalamin binding intrinsic factor): marker via orthology, IEA based on CBLIF (Hsa)
- Cftr (CF transmembrane conductance regulator): implicated, IDA PMID:23596793
- Col18a1 (collagen type XVIII alpha 1 chain): marker, IEP PMID:11353854
- F13a1 (coagulation factor XIII A1 chain): marker, IEP PMID:11435721
- Fas (Fas cell surface death receptor): marker, IEP PMID:29339218
- Faslg (Fas ligand): marker, IEP PMID:29339218
- Fgf2 (fibroblast growth factor 2): implicated via orthology, IEA based on FGF2 (Hsa)
- Fos (Fos proto-oncogene, AP-1 transcription factor subunit): implicated, IMP PMID:24496494 | marker, IEP PMID:37637418
- Foxo4 (forkhead box O4): marker, IEP PMID:22735908
- Hrh3 (histamine receptor H3): implicated, IDA PMID:15680274
- Idua (alpha-L-iduronidase): marker, IEP PMID:3713687
- Il25 (interleukin 25): marker, IEP PMID:26054198
- Mapk1 (mitogen activated protein kinase 1): implicated, IDA PMID:25518106
- Mapk3 (mitogen activated protein kinase 3): implicated, IDA PMID:25518106
- Mmp13 (matrix metallopeptidase 13): marker, IEP PMID:15375341
- Mmp2 (matrix metallopeptidase 2): marker, IEP PMID:15375341
- Mmp3 (matrix metallopeptidase 3): marker, IEP PMID:15375341
- Mmp9 (matrix metallopeptidase 9): marker, IEP PMID:17603938
- Muc5ac (mucin 5AC, oligomeric mucus/gel-forming): marker, IEP PMID:11956390 | implicated, IDA PMID:16240224
- Muc6 (mucin 6, oligomeric mucus/gel-forming): implicated, IDA PMID:16240224
- Nos3 (nitric oxide synthase 3): marker, IEP PMID:29095895
- Oxt (oxytocin/neurophysin I prepropeptide): implicated, IDA PMID:11764003
- Oxtr (oxytocin receptor): implicated, IMP PMID:11764003
- Ptger1 (prostaglandin E receptor 1): implicated, IMP PMID:10807413
- Ptgs2 (prostaglandin-endoperoxide synthase 2): implicated, IMP PMID:17673547
- Sst (somatostatin): marker, IEP PMID:17990461
- Tek (TEK receptor tyrosine kinase): marker, IEP PMID:12768384
- Tff1 (trefoil factor 1): marker, IEP PMID:11350545
- Timp1 (TIMP metallopeptidase inhibitor 1): marker, IEP PMID:15375341
- Trpv1 (transient receptor potential cation channel, subfamily V, member 1): implicated, IDA PMID:15125461
